Organism: Candida tropicalis MYA-3404
Source: Gene Ontology annotations
Aspect: molecular function
Evidence codes: IEA electronic annotation

Genes annotated directly (2):
- CTRG_00375 (RNA-binding snoRNP assembly protein): enables, IEA
- GAR1 (H/ACA snoRNP pseudouridylase subunit): enables, IEA

GO term: snoRNA binding
Binding to a small nucleolar RNA.
Identifier: GO:0030515
Parent terms: is a RNA binding
